3'-phosphoadenosine 5'-phosphosulfate transmembrane transporter activity
Rattus norvegicus, Gene Ontology annotations

Enables the transfer of 3'-phosphoadenosine 5'-phosphosulfate, a naturally occurring mixed anhydride synthesized from adenosine 5'-phosphosulfate, from one side of a membrane to the other.

Identifier: GO:0046964
Synonyms: 3'-phosphoadenosine 5'-phosphosulphate transporter activity; adenosine 3'-phosphate 5'-phosphosulfate transmembrane transporter activity; PAPS transporter activity
Parent terms: is a adenine nucleotide transmembrane transporter activity; is a purine ribonucleotide transmembrane transporter activity; is a sulfur compound transmembrane transporter activity
Aspect: molecular function
Evidence codes: IBA biological aspect of ancestor; IEA electronic annotation; ISO sequence orthology

Genes annotated directly (2):
- Slc35b2 (solute carrier family 35 member B2): enables, IBA; IEA; ISO
- Slc35b3 (solute carrier family 35 member B3): enables, IBA; ISO
